Transcription factor: ZNF573 (zinc finger protein 573)
Species: Homo sapiens
Database: ChEA3 tissue library, pancreas
Content: genes co-expressed with the factor in samples of this tissue

Co-expressed genes (300):
RO60, LINS1, DNAH14, METTL25, SETDB2, ANKAR, GS1-124K5.2, CRPPA, MPHOSPH9, KIAA1586, RP11-176H8.1, AFG1L, CLHC1, SRFBP1, PRELID2, ZNF394, ZNF566, ZNF625, ST7L, FBXL13, ZNF570, RSRC1, ZNF567, TRNT1, CCSAP,
CCDC62, CTD-3092A11.1, DNAI4, STRN3, ZNF430, METTL6, PPHLN1, ZFP14, CCDC91, CARF, GDAP2, DUSP19, ZNF525, OMA1, UBXN2A, DPY19L1P1, DMC1, TRAPPC2, H2BC4, DPY19L1P2, MITD1, ZNF417, CCDC7, RP11-403I13.4, ZCCHC17,
ZNF624, FANCL, ACVR2A, CRLF3, C9orf78, C9orf85, ANKRD36BP2, ACTR3B, ZNF595, CNEP1R1, CETP, RP11-700E23.3, ZNF484, SDCCAG8, ANGEL2, CRBN, ZNF490, AL356053.1, ZNF557, H2BC15, CCR4, ZNF726, BMS1P7, ZNF230, ZNF75A,
EID3, ZNF451, ARHGAP10, RP11-63N3.2, ITGB3BP, ARHGAP19-SLIT1, PRIMPOL, SANBR, ABHD18, LZIC, DNAJC24, MLH3, FBXW7, ZNF876P, DDX59, AGTPBP1, LYPLAL1, SLX4IP, GCNA, GPR18, ZNG1C, RP11-177B4.1, FAM151B, SLF2, ISY1,
GPALPP1, ZNF121, ZNF136, KLHDC1, ZNF674, ZNF543, BRWD1, TSLIG1, SMG1P5, ATG3, RBM48, RIT1, GANC, RP11-632K20.7, ZNF2, FBXO40, PEAK3, ARL4A, CDKL3, ZNF586, TCEANC, ZNF527, RP11-541G7.4, GIN1, SUZ12P1,
ZNF385D, CEP76, CDKAL1, NDUFA6, ZSCAN22, MTHFD2L, CEP44, ZRANB3, RP11-118E9.1, NUDT6, WHAMMP3, KIAA0825, ZC3H10, MRPS16P3, MGA, CTD-2245F17.3, RP11-20E23.1, PWWP2A, TUBGCP5, EAF2, LYPD5, INIP, BBOF1, CCDC138, ZNF99,
FNIP1, ELF2, RNF168, H2BC6, IMPG2, ZNF90P1, PDK1, AC005281.1, FSIP1, RP11-529A4.15, IGLVI-38, HACE1, PIAS2, RP11-758H6.1, LRRC37A15P, IGKV3OR2-5, OR4A50P, ZNF836, NDST3, HDIP1, RP3-380C13.2, CHD9, ZNF805, FAM204A, FAM185A,
SENP5, ZNF226, ZNF234, PDCD10, RP11-373F14.2, OXNAD1, ZFP30, MEIOC, GCSAML, PLAAT1, AC000367.1, DYRK4, MAPDA, CLK4, TVP23C, ZBTB3, THUMPD2, MAN1A2, RP11-771F20.1, RP11-44F14.4, ZC3H8, KRTAP3-4P, AGBL3, MYO9A, APLF,
TDRD3, PHAX, OR5BL1P, KRABD2, AC011233.2, SLC60A2, RPL31P53, KIAA0586, USP45, IGHVII-51-2, CTD-2197M16.1, RP11-44F14.1, NDUFAF7, RNF10P1, XKRYP4, XKRYP5, IGHVIII-47-1, UBE3D, ADAMTS6, YAF2, RRP8, SEC22A, RBMY1KP, RP11-593P24.4, RP11-1081L13.5,
LARP7P3, P2RY13, ZMYM6, N4BP2L1, METTL15, ZNF701, SCNM1, ARMC8, MCUR1, CDY14P, CDY23P, PTGES3L, RP1-281E18.1, RP11-726G23.11, ERCC6L2, MEF2AP1, RP11-105L10.1, SCLT1, IGLVIV-64, NT5C3A, RP11-439I14.3, PMS2P4, POC1B, ZNF766, MFSD8,
ZNF684, SUGT1, MRPS31P5, RRN3P1, CEP19, ZNF418, PHACTR1, TSPY14P, OR7G15P, SERGEF, CLEC4C, ZNF225, CCT6A2P, H3C1, CCDC59, RP11-21I4.4, CLEC7A, ATAD2B, EFCAB13, TBXA2R, RGS10, ZNF644, STYX, RNASEH1, GU182351.11,
GU182357.5, PRMT9, ZNF23, FAM149B1, RP11-321E2.11, RP1-43O17.1, RPL35AP12, TSPY21P, RP11-255H23.2, FTCDNL1, DUX4L21, ZNF100, GTPBP10, DCLRE1C, IGHVIII-67-3, AC063979.1, ZNF273, RP11-373F14.1, MTRF1, DNM3, ZMYM5, CTC-360J11.7, AC074141.3, GS1-466O4.5, GSDMA
